# Cancer cell, Esophagus, esophageal cancer

Organism: Homo sapiens
Source: CellMarker 2.0
Tissue: Esophagus
Condition: esophageal cancer

Marker genes (1):
- CD274 (CD274 molecule): reported as PD-L1; experiment (PMID 34938292)

Cell Ontology: CL:0001064
Papers: The Sequence of Chemotherapy and Toripalimab Might Influence the Efficacy of Neoadjuvant Chemoimmunotherapy in Locally Advanced Esophageal Squamous Cell Cancer-A Phase II Study. Frontiers in immunology 2021 (PMID 34938292)
